Organism: Homo sapiens
Source: Enrichr library BioPlex 2017
Set type: proteins that physically interact with the named protein or belong to its complex
Resource: http://bioplex.hms.harvard.edu/

Genes (21):
CDKN1B CDC20 CUL1 CDK1 CDK3 CKS2 SKP2 CDK2 CCNB1 CCNE1 GMNN CCNE2 CCNA2 CDKN1A PKMYT1 CCNB2 CDT1 TRIM49 IKZF5 EEF1A2 CILK1

Set: CKS1B
